microRNA set: negative regulation of apoptotic cell clearance (GO:2000426)
Species: Homo sapiens
Database: miEAA, GO Annotations indirect mature

microRNAs (169):
hsa-let-7a-2-3p, hsa-let-7b-5p, hsa-let-7e-5p, hsa-let-7g-3p, hsa-let-7g-5p, hsa-miR-100-5p, hsa-miR-106a-3p, hsa-miR-106a-5p, hsa-miR-106b-5p, hsa-miR-1179, hsa-miR-1183, hsa-miR-1200, hsa-miR-122-3p, hsa-miR-1236-3p, hsa-miR-1237-3p, hsa-miR-1247-3p, hsa-miR-1248, hsa-miR-1281, hsa-miR-129-5p, hsa-miR-1304-3p, hsa-miR-1307-3p, hsa-miR-141-5p, hsa-miR-142-3p, hsa-miR-148a-3p, hsa-miR-148b-3p,
hsa-miR-150-5p, hsa-miR-153-3p, hsa-miR-17-5p, hsa-miR-181b-5p, hsa-miR-181d-5p, hsa-miR-186-3p, hsa-miR-18a-3p, hsa-miR-191-3p, hsa-miR-1911-3p, hsa-miR-1913, hsa-miR-193a-3p, hsa-miR-193b-3p, hsa-miR-1976, hsa-miR-200a-3p, hsa-miR-205-5p, hsa-miR-20a-5p, hsa-miR-20b-5p, hsa-miR-21-5p, hsa-miR-212-5p, hsa-miR-218-5p, hsa-miR-219a-1-3p, hsa-miR-22-3p, hsa-miR-26b-5p, hsa-miR-302a-3p, hsa-miR-302b-3p,
hsa-miR-302b-5p, hsa-miR-302c-3p, hsa-miR-302d-3p, hsa-miR-302d-5p, hsa-miR-302e, hsa-miR-3152-3p, hsa-miR-3174, hsa-miR-3177-5p, hsa-miR-320a-3p, hsa-miR-324-3p, hsa-miR-328-3p, hsa-miR-34a-5p, hsa-miR-3677-5p, hsa-miR-3680-3p, hsa-miR-372-3p, hsa-miR-373-3p, hsa-miR-374c-3p, hsa-miR-4252, hsa-miR-4275, hsa-miR-4284, hsa-miR-4324, hsa-miR-4424, hsa-miR-4433b-3p, hsa-miR-4436a, hsa-miR-4460,
hsa-miR-4485-5p, hsa-miR-4509, hsa-miR-450b-5p, hsa-miR-452-3p, hsa-miR-4638-5p, hsa-miR-4645-5p, hsa-miR-4668-5p, hsa-miR-4673, hsa-miR-4682, hsa-miR-4691-5p, hsa-miR-4699-3p, hsa-miR-4707-3p, hsa-miR-4722-3p, hsa-miR-4727-3p, hsa-miR-4731-5p, hsa-miR-4733-3p, hsa-miR-4742-5p, hsa-miR-4744, hsa-miR-4757-5p, hsa-miR-4772-3p, hsa-miR-4778-3p, hsa-miR-4793-5p, hsa-miR-4798-5p, hsa-miR-5000-3p, hsa-miR-507,
hsa-miR-5089-5p, hsa-miR-512-3p, hsa-miR-5193, hsa-miR-5196-3p, hsa-miR-519d-3p, hsa-miR-520a-3p, hsa-miR-520b-3p, hsa-miR-520c-3p, hsa-miR-520d-3p, hsa-miR-520e-3p, hsa-miR-520g-3p, hsa-miR-520h, hsa-miR-526b-3p, hsa-miR-544b, hsa-miR-548a-3p, hsa-miR-548ae-3p, hsa-miR-548ah-3p, hsa-miR-548aj-3p, hsa-miR-548am-3p, hsa-miR-548aq-3p, hsa-miR-548ar-3p, hsa-miR-548av-3p, hsa-miR-548az-3p, hsa-miR-548e-3p, hsa-miR-548f-3p,
hsa-miR-548j-3p, hsa-miR-548u, hsa-miR-548x-3p, hsa-miR-557, hsa-miR-5589-5p, hsa-miR-571, hsa-miR-595, hsa-miR-6072, hsa-miR-619-5p, hsa-miR-642a-3p, hsa-miR-642b-3p, hsa-miR-648, hsa-miR-6506-5p, hsa-miR-6515-3p, hsa-miR-652-3p, hsa-miR-660-3p, hsa-miR-670-3p, hsa-miR-6727-3p, hsa-miR-6741-3p, hsa-miR-6744-3p, hsa-miR-6747-3p, hsa-miR-6749-3p, hsa-miR-6753-5p, hsa-miR-6778-3p, hsa-miR-6790-3p,
hsa-miR-6791-3p, hsa-miR-6792-3p, hsa-miR-6798-5p, hsa-miR-6807-5p, hsa-miR-6809-5p, hsa-miR-6821-3p, hsa-miR-6829-3p, hsa-miR-6868-3p, hsa-miR-6870-3p, hsa-miR-6878-3p, hsa-miR-6881-3p, hsa-miR-6890-3p, hsa-miR-6891-3p, hsa-miR-7161-5p, hsa-miR-8084, hsa-miR-877-3p, hsa-miR-891b, hsa-miR-92a-3p, hsa-miR-93-5p
